Organism: Homo sapiens
Source: Harmonizome dataset HuBMAP ASCT+B Augmented with RNA-seq Coexpression
Set type: cell type
Association: gene-cell type associations from curated genetic association studies
Measurement: association by various assays and literature curation

Genes (12):
ANPEP, CD24, CEACAM8, FCGR3B, FCN1, FUT4, ITGAM, MMP9, ORM1, PGLYRP1, S100A12, SPN

Set: Blood_CT2_neutrophil
